GI-557174
Homo sapiens, Probes & Drugs

Targets (4):
- L3MBTL1 (L3MBTL histone methyl-lysine binding protein 1): biochemical pActivity 5.05
- NPC1 (NPC intracellular cholesterol transporter 1): biochemical pActivity 5.5
- RAB9A (RAB9A, member RAS oncogene family): biochemical pActivity 5.7
- SMN1 (survival of motor neuron 1, telomeric): biochemical pActivity 4.9
